# RENAL CYST

Organism: Homo sapiens
Source: Enrichr library ClinVar 2025
Set type: genes associated with a disease
Resource: https://www.ncbi.nlm.nih.gov/clinvar/

Genes (10):
- CC2D2A (coiled-coil and C2 domain containing 2A)
- DNAJB11 (DnaJ heat shock protein family (Hsp40) member B11)
- GANAB (glucosidase II alpha subunit)
- IFT140 (intraflagellar transport 140)
- PCNT (pericentrin)
- PKD1 (polycystin 1, transient receptor potential channel interacting)
- PKHD1 (PKHD1 ciliary IPT domain containing fibrocystin/polyductin)
- PRKD2 (protein kinase D2)
- TMEM67 (transmembrane protein 67)
- TSC2 (TSC complex subunit 2)
